post-embryonic body morphogenesis (GO:0040032)
Caenorhabditis elegans, WormEnrichr library GO Biological Process 2018

Set type: genes annotated to a Gene Ontology biological process

Genes (17):
bli-3, cct-4, cpz-1, dpy-10, dpy-11, dpy-2, dpy-5, dpy-7, duox-2, eff-1, hda-4, mboa-6, mlt-7, skr-10, ten-1, tni-3, unc-98
